PMC3037747 F4
Homo sapiens, Enrichr library PFOCR Pathways 2023

Study: PMC3037747
Set type: genes read from a pathway figure of a published paper
Resource: https://pfocr.wikipathways.org/

Genes (9):
XIAP, TSC2, BLNK, BCR, PTEN, RELB, FAF1, MTOR, RELA
